cellular biogenic amine metabolic process
Homo sapiens, Harmonizome dataset GO Biological Process Annotations 2015

The chemical reactions and pathways occurring at the level of individual cells involving any of a group of naturally occurring, biologically active amines, such as norepinephrine, histamine, and serotonin, many of which act as neurotransmitters. (Gene Ontology, GO_0006576)

Link: http://amigo.geneontology.org/amigo/term/GO:0006576
Set type: biological process

Genes (124):
- ADI1 (acireductone dioxygenase 1)
- IDO1 (indoleamine 2,3-dioxygenase 1)
- PLAAT3 (phospholipase A and acyltransferase 3)
- SLC27A1 (solute carrier family 27 member 1)
- PLA2G2E (phospholipase A2 group IIE)
- PON1 (paraoxonase 1)
- SLC44A4 (solute carrier family 44 member 4)
- SAMD8 (sterile alpha motif domain containing 8)
- SPTLC1 (serine palmitoyltransferase long chain base subunit 1)
- MBOAT2 (membrane bound glycerophospholipid O-acyltransferase 2)
- PLA2G4E (phospholipase A2 group IVE)
- AMD1 (adenosylmethionine decarboxylase 1)
- AFMID (arylformamidase)
- CHKA (choline kinase alpha)
- OAZ3 (ornithine decarboxylase antizyme 3)
- CEPT1 (choline/ethanolamine phosphotransferase 1)
- SMPD1 (sphingomyelin phosphodiesterase 1)
- AADAT (aminoadipate aminotransferase)
- KMO (kynurenine 3-monooxygenase)
- SLC44A5 (solute carrier family 44 member 5)
- LCAT (lecithin-cholesterol acyltransferase)
- CDS1 (CDP-diacylglycerol synthase 1)
- CHKB (choline kinase beta)
- ASMT (acetylserotonin O-methyltransferase)
- ENOPH1 (enolase-phosphatase 1)
- MBOAT1 (membrane bound glycerophospholipid O-acyltransferase 1)
- APIP (APAF1 interacting protein)
- MTAP (methylthioadenosine phosphorylase)
- AANAT (aralkylamine N-acetyltransferase)
- AGMAT (agmatinase (putative))
- PAFAH1B1 (platelet activating factor acetylhydrolase 1b regulatory subunit 1)
- KYAT3 (kynurenine aminotransferase 3)
- AZIN2 (antizyme inhibitor 2)
- SAT2 (spermidine/spermine N1-acetyltransferase family member 2)
- CHDH (choline dehydrogenase)
- KYNU (kynureninase)
- PCYT1A (phosphate cytidylyltransferase 1A, choline)
- GPAT4 (glycerol-3-phosphate acyltransferase 4)
- SMPDL3A (sphingomyelin phosphodiesterase acid like 3A)
- SAT1 (spermidine/spermine N1-acetyltransferase 1)
- SRM (spermidine synthase)
- LPIN3 (lipin 3)
- SMPD4 (sphingomyelin phosphodiesterase 4)
- PCYT1B (phosphate cytidylyltransferase 1B, choline)
- LPCAT1 (lysophosphatidylcholine acyltransferase 1)
- PLBD1 (phospholipase B domain containing 1)
- ENPP7 (ectonucleotide pyrophosphatase/phosphodiesterase 7)
- ODC1 (ornithine decarboxylase 1)
- AZIN1 (antizyme inhibitor 1)
- FABP5 (fatty acid binding protein 5)
- KYAT1 (kynurenine aminotransferase 1)
- SMPDL3B (sphingomyelin phosphodiesterase acid like 3B)
- OAZ2 (ornithine decarboxylase antizyme 2)
- PLA2G12A (phospholipase A2 group XIIA)
- PLA2G2A (phospholipase A2 group IIA)
- CETP (cholesteryl ester transfer protein)
- ENPP2 (ectonucleotide pyrophosphatase/phosphodiesterase 2)
- SLC44A3 (solute carrier family 44 member 3)
- PLB1 (phospholipase B1)
- TRH (thyrotropin releasing hormone)
- TPH2 (tryptophan hydroxylase 2)
- TPH1 (tryptophan hydroxylase 1)
- PLA2G4A (phospholipase A2 group IVA)
- SGMS1 (sphingomyelin synthase 1)
- APOA5 (apolipoprotein A5)
- DDC (dopa decarboxylase)
- PLA2G4C (phospholipase A2 group IVC)
- PLA2G1B (phospholipase A2 group IB)
- GCDH (glutaryl-CoA dehydrogenase)
- SGMS2 (sphingomyelin synthase 2)
- CHPT1 (choline phosphotransferase 1)
- HAAO (3-hydroxyanthranilate 3,4-dioxygenase)
- PLA2G3 (phospholipase A2 group III)
- ACHE (acetylcholinesterase (Yt blood group))
- PLA2G2D (phospholipase A2 group IID)
- DHPS (deoxyhypusine synthase)
- MRI1 (methylthioribose-1-phosphate isomerase 1)
- MECP2 (methyl-CpG binding protein 2)
- BCHE (butyrylcholinesterase)
- PEMT (phosphatidylethanolamine N-methyltransferase)
- LPCAT3 (lysophosphatidylcholine acyltransferase 3)
- IDO2 (indoleamine 2,3-dioxygenase 2)
- SMPD3 (sphingomyelin phosphodiesterase 3)
- DMGDH (dimethylglycine dehydrogenase)
- PLA2G4F (phospholipase A2 group IVF)
- PLA2G5 (phospholipase A2 group V)
- ACMSD (aminocarboxymuconate semialdehyde decarboxylase)
- LPIN1 (lipin 1)
- LPCAT2 (lysophosphatidylcholine acyltransferase 2)
- ALDH7A1 (aldehyde dehydrogenase 7 family member A1)
- PNPLA8 (patatin like domain 8, phospholipase A2)
- PAOX (polyamine oxidase)
- SMOX (spermine oxidase)
- APOA2 (apolipoprotein A2)
- ATP7A (ATPase copper transporting alpha)
- GPLD1 (glycosylphosphatidylinositol specific phospholipase D1)
- SMS (spermine synthase)
- PNPLA6 (patatin like domain 6, lysophospholipase)
- ENPP6 (ectonucleotide pyrophosphatase/phosphodiesterase 6)
- LPIN2 (lipin 2)
- TDO2 (tryptophan 2,3-dioxygenase)
- SULT1B1 (sulfotransferase family 1B member 1)
- SLC44A1 (solute carrier family 44 member 1)
- LPCAT4 (lysophosphatidylcholine acyltransferase 4)
- GOT1 (glutamic-oxaloacetic transaminase 1)
- SPTLC2 (serine palmitoyltransferase long chain base subunit 2)
- CHAT (choline O-acetyltransferase)
- PRG3 (proteoglycan 3, pro eosinophil major basic protein 2)
- SMPD2 (sphingomyelin phosphodiesterase 2)
- PHOSPHO1 (phosphoethanolamine/phosphocholine phosphatase 1)
- DBI (diazepam binding inhibitor, acyl-CoA binding protein)
- PLA2G6 (phospholipase A2 group VI)
- PLA2G15 (phospholipase A2 group XV)
- APOA1 (apolipoprotein A1)
- LIPC (lipase C, hepatic type)
- ABHD3 (abhydrolase domain containing 3, phospholipase)
- PLA2G4D (phospholipase A2 group IVD)
- SLC44A2 (solute carrier family 44 member 2 (CTL2 blood group))
- CLN3 (CLN3 lysosomal/endosomal transmembrane protein, battenin)
- MAOA (monoamine oxidase A)
- HDC (histidine decarboxylase)
- OAZ1 (ornithine decarboxylase antizyme 1)
- PLA2G2F (phospholipase A2 group IIF)
- PLA2G10 (phospholipase A2 group X)
